microRNA set: Highly expressed in Stellate cell
Species: Rattus norvegicus
Database: miEAA, Cellular miRNAome Highly expressed mature

microRNAs (2):
rno-miR-100-5p, rno-miR-21-5p
